# abnormal circulating angiotensinogen level

Organism: Mus musculus
Source: Mouse Genome Informatics, Mammalian Phenotype annotations of single-gene genotypes

anomaly in the concentration of the serum globulin formed by the liver that is cleaved by renin to form angiotensin I

Genes whose perturbation gives this phenotype (1):
- Ace (angiotensin I converting enzyme): Ace<tm9Keb>/Ace<tm9Keb> PMID:21115616

Further genes annotated to more specific terms (5):
Atp6ap2, Agt, Vdr, Nr3c1, Tgfb1

Identifier: MP:0006373
Synonyms: abnormal circulating angiotensin precursor level
Parent terms: is a abnormal circulating protein level
Child terms with annotated genes: increased circulating angiotensinogen level (4); decreased circulating angiotensinogen level (4)
